Leishmania mexicana MHOM/GT/2001/U1103: curated Gene Ontology annotations
Source: UniProt-GOA
Evidence codes: ISS sequence or structural similarity

cytoplasm (cellular component, GO:0005737)
- LMXM_25_0720 (Eukaryotic translation initiation factor 5A): located in, ISS

peptidyl-hypusine biosynthetic process (biological process, GO:0008612)
- LMXM_25_0720: involved in, ISS
